# GO0000076 dna replication checkpoint

Organism: Homo sapiens
Source: miEAA, miRWalk GO mature

microRNAs (12):
- hsa-let-7d-5p
- hsa-miR-142-3p
- hsa-miR-186-5p
- hsa-miR-193b-3p
- hsa-miR-196a-5p
- hsa-miR-20a-5p
- hsa-miR-26a-5p
- hsa-miR-361-3p
- hsa-miR-455-3p
- hsa-miR-484
- hsa-miR-501-5p
- hsa-miR-615-3p
